GO term: inner ear receptor cell differentiation
Species: Rattus norvegicus
Database: Gene Ontology annotations
Description: The process in which relatively unspecialized cells, acquire specialized structural and/or functional features of inner ear receptor cells. Inner ear receptor cells are mechanorecptors found in the inner ear responsible for transducing signals involved in balance and sensory perception of sound.
Identifier: GO:0060113
Synonyms: inner ear hair cell differentiation
Parent terms: is a mechanoreceptor differentiation; part of inner ear development
Child terms with annotated genes: inner ear auditory receptor cell differentiation (53); vestibular receptor cell differentiation (3); inner ear receptor cell development (68); inner ear receptor cell fate commitment (5)
Aspect: biological process
Evidence codes: ISO sequence orthology

Genes annotated directly (1):
- Ush2a (usherin): acts upstream of or within, ISO | involved in, ISO

Genes annotated directly: acts upstream of or within, ISO (10):
- Atp2b2 (ATPase plasma membrane Ca2+ transporting 2)
- Myo7a (myosin VIIA)
- Diaph3 (diaphanous-related formin 3)
- Gsdme (gasdermin E)
- Fgf20 (fibroblast growth factor 20)
- Pou4f3 (POU class 4 homeobox 3)
- Minar2 (membrane integral NOTCH2 associated receptor 2)
- Ush1g (USH1 protein network component sans)
- Fgfr3 (fibroblast growth factor receptor 3)
- Bmp4 (bone morphogenetic protein 4)

Further genes annotated to more specific terms (76):
Strc, Pjvk, Mir96, Rest, Gfi1, Hes1, Grxcr1, Jag2, Dicer1, Myo3b, Tecta, Mks1, Notch1, Lhfpl5, Clrn1, Jag1, Atp8b1, Elmod3, Pcdh15, Dll1, Vangl2, Tshr, Myo3a, Gabrb3, Whrn,
Grxcr2, Wdpcp, Ripor2, Ift20, Pls3, Ptprq, Myo6, Cux1, Ift27, Tmc1, Clic5, Gabra5, Tsku, Fzd2, Nherf1, Sdc4, Otogl, Kif3a, Clrn2, Pafah1b1, Cdh23, Pls1, Ankrd24, Ush1c, Triobp,
Kcnq1, Naglu, Pdzd7, Cecr2, Slc4a7, Mcoln3, Scrib, Kcnma1, Gabrb2, Fgfr1, Tprn, Rac1, Hey1, Fat4, Trip11, Hes5, Ift88, Rbpj, Slitrk6, Adgrv1, Ttc8, Alms1, Sod1, Cthrc1, Otog,
Atoh1
